# vitamin D metabolic process

Organism: Macaca mulatta
Source: Gene Ontology annotations
Aspect: biological process
Evidence codes: IBA biological aspect of ancestor; IEA electronic annotation

The chemical reactions and pathways involving vitamin D, any of a group of related, fat-soluble compounds that are derived from delta-5,7 steroids and play a central role in calcium metabolism. Specific forms of vitamin D include calciferol (ergocalciferol; vitamin D2) and cholecalciferol (calciol; vitamin D3).

Genes annotated directly (3):
- CYP1A1 (cytochrome P450 family 1 subfamily A member 1): involved in, IEA
- CYP2R1 (cytochrome P450 family 2 subfamily R member 1): involved in, IBA
- GC (GC vitamin D binding protein): involved in, IBA

Further genes annotated to more specific terms (4):
- FGF23 (fibroblast growth factor 23)
- CYP24A1 (cytochrome P450 family 24 subfamily A member 1)
- CYP27B1 (cytochrome P450 family 27 subfamily B member 1)
- CYP27A1 (cytochrome P450 family 27 subfamily A member 1)

Identifier: GO:0042359
Synonyms: vitamin D metabolism
Parent terms: is a steroid metabolic process
Child terms with annotated genes: vitamin D biosynthetic process (3); vitamin D catabolic process (3)
